urethra mesenchyme
Mus musculus, Alliance of Genome Resources curated wild-type expression

Identifier: EMAPA:37786
Parent terms: part of urethra
Aspect: anatomical structure

Genes expressed here (36):
- Rspo3 (R-spondin 3): (TS22, RT-PCR) PMID:39798644
- Bmp4 (bone morphogenetic protein 4): (TS22, RT-PCR) PMID:39798644
- Foxf2 (forkhead box F2): (TS22, RT-PCR) PMID:39798644
- Epha6 (Eph receptor A6): (TS24, RT-PCR) PMID:39798644
- Sult1e1 (sulfotransferase family 1E, member 1): (TS24, RT-PCR) PMID:39798644
- Foxd2 (forkhead box D2): (TS22, RT-PCR) PMID:39798644
- Klf4 (Kruppel-like transcription factor 4 (gut)): (TS21, immunohistochemistry) PMID:39798644; (TS22, RT-PCR) PMID:39798644
- Bmp2 (bone morphogenetic protein 2): (TS22, RT-PCR) PMID:39798644
- Wnt2b (wingless-type MMTV integration siteWNT): (TS22, RT-PCR) PMID:39798644
- Bmp7 (bone morphogenetic protein 7): (TS22, RT-PCR) PMID:39798644
- Wnt2 (WNT family member 2): (TS22, RT-PCR) PMID:39798644
- Isl1 (ISL1 transcription factor, LIM/homeodomain): (TS22, RT-PCR) PMID:39798644
- Six1 (sine oculis-related homeobox 1): (TS21, immunohistochemistry) PMID:39798644; (TS24, immunohistochemistry) PMID:39798644; 1 more
- Upk1a (uroplakin 1A): (TS24, RT-PCR) PMID:39798644
- Leat1 (lncRNA Efnb2 associated transcript 1): (TS24, RNA in situ) PMID:41398470
- Aldh1a1 (aldehyde dehydrogenase family 1, subfamily A1): (TS24, RT-PCR) PMID:39798644
- Sfrp2 (secreted frizzled-related protein 2): (TS24, RT-PCR) PMID:39798644
- Prom1 (prominin 1): (TS24, immunohistochemistry) PMID:39798644; (TS21, immunohistochemistry) PMID:39798644; 1 more
- Rgs2 (regulator of G-protein signaling 2): (TS24, RT-PCR) PMID:39798644
- Pitx2 (paired-like homeodomain transcription factor 2): (TS22, RT-PCR) PMID:39798644; (TS24, RNA in situ) PMID:39798644
- Efnb2 (ephrin B2): (TS22, RNA in situ) PMID:41398470
- Lgr6 (leucine-rich repeat-containing G protein-coupled receptor 6): (TS22, RT-PCR) PMID:39798644
- Gria1 (glutamate receptor, ionotropic, AMPA1 (alpha 1)): (TS24, RT-PCR) PMID:39798644
- Sox11 (SRY (sex determining region Y)-box 11): (TS24, RNA in situ) PMID:39798644; (TS22, RT-PCR) PMID:39798644; 1 more
- Vim (vimentin): (TS24, RT-PCR) PMID:39798644
- Cyp1b1 (cytochrome P450, family 1, subfamily b, polypeptide 1): (TS24, RT-PCR) PMID:39798644
- Srd5a2 (steroid 5 alpha-reductase 2): (TS24, RT-PCR) PMID:39798644
- Fkbp5 (FK506 binding protein 5): (TS24, RT-PCR) PMID:39798644
- Gata6 (GATA binding protein 6): (TS22, RT-PCR) PMID:39798644
- Fzd10 (frizzled class receptor 10): (TS22, RT-PCR) PMID:39798644
- Cdh1 (cadherin 1): (TS24, RT-PCR) PMID:39798644
- Pitx1 (paired-like homeodomain transcription factor 1): (TS22, RT-PCR) PMID:39798644
- Elf4 (E74 like ETS transcription factor 4): (TS22, RT-PCR) PMID:39798644
- Wnt5a (WNT family member 5A): (TS23, RNA in situ) PMID:39798644; (TS22, RT-PCR) PMID:39798644
- Dkk2 (dickkopf WNT signaling pathway inhibitor 2): (TS24, RT-PCR) PMID:39798644; (TS22, RT-PCR) PMID:39798644
- Rspo2 (R-spondin 2): (TS22, RT-PCR) PMID:39798644; (TS24, RT-PCR) PMID:39798644
